Organism: Macaca mulatta
Source: Gene Ontology annotations
Aspect: biological process
Evidence codes: IEA electronic annotation

Genes annotated directly (1):
- ACSF3 (acyl-CoA synthetase family member 3): involved in, IEA

GO term: malonate catabolic process
The chemical reactions and pathways resulting in the breakdown of malonate, the propanedioate ion.
Identifier: GO:0090410
Parent terms: is a dicarboxylic acid catabolic process
